Congenital Hyperinsulinism
Homo sapiens, Rat Genome Database disease ontology annotations

A familial, nontransient HYPOGLYCEMIA with defects in negative feedback of GLUCOSE-regulated INSULIN release. Clinical phenotypes include HYPOGLYCEMIA; HYPERINSULINEMIA; SEIZURES; COMA; and often large BIRTH WEIGHT. Several sub-types exist with the most common, type 1, associated with mutations on an ATP-BINDING CASSETTE TRANSPORTERS (subfamily C, member 8).

Identifier: DOID:9006828
Synonyms: Familial Hyperinsulinism; familial hyperinsulinisms; Neonatal Hyperinsulinism
Parent terms: is a hyperinsulinemic hypoglycemia; is a hyperinsulinism; is a Infant, Newborn, Diseases
Evidence codes: EXP inferred from experiment; IAGP association of genotype and phenotype

Genes annotated directly (8):
- KCNJ11 (potassium inwardly rectifying channel subfamily J member 11): EXP from CTD PMID:15579781; IAGP from ClinVar PMID:10559219; IAGP from ClinVar PMID:11318841; 15 more
- TBC1D4 (TBC1 domain family member 4): IAGP PMID:19470471
- HADH (hydroxyacyl-CoA dehydrogenase): IAGP PMID:14693719
- ABCC8 (ATP binding cassette subfamily C member 8): EXP from CTD PMID:10334322; IAGP from ClinVar PMID:14692646; IAGP from ClinVar PMID:14715863; 22 more
- GLUD1 (glutamate dehydrogenase 1): IAGP PMID:9571255
- GCK (glucokinase): EXP from CTD PMID:15277402; IAGP from ClinVar PMID:19053014
- KCNT2 (potassium sodium-activated channel subfamily T member 2): IAGP from ClinVar; IAGP from ClinVar PMID:25741868; IAGP from ClinVar PMID:29069600
- HNF4A (hepatocyte nuclear factor 4 alpha): IAGP from ClinVar; IAGP from ClinVar PMID:10051618; IAGP from ClinVar PMID:10227563; 4 more
